Pathway: Osteopontin-mediated events
Species: Rattus norvegicus
Database: NCI-Nature Pathway Interaction Database, Enrichment Map gene sets
Note: members projected from human orthologs

Genes (27):
Map3k14 Jun Rac1 Mmp9 Spp1 Vav3 Syk Bcar1 Map3k1 Nfkb1 Rock2 Cd44 Pik3r1 Mmp2 Rela Mapk3 Mapk8 Rhoa Itgav Fos Plau Chuk Ilk Nfkbia Gsn
Ptk2b Mapk1
